Organism: Mus musculus
Source: miEAA, miRTarBase mature

microRNAs (2):
- mmu-miR-17-5p
- mmu-miR-19b-3p

microRNA set: Ftsjd2
